# FG Syndrome 1

Organism: Homo sapiens
Source: Rat Genome Database disease ontology annotations
Evidence codes: IAGP association of genotype and phenotype

This disease is an X-linked recessive mental retardation syndrome characterized by dysmorphic features, including relative macrocephaly, hypertelorism, downslanted palpebral fissures, prominent forehead with frontal hair upsweep, and broad thumbs and halluces. Affected individuals tend to be hyperactive and talkative.

Genes annotated directly (1):
- MED12 (mediator complex subunit 12): IAGP from ClinVar; IAGP from OMIM; IAGP from ClinVar PMID:17334363; 10 more

Identifier: DOID:9007898
Synonyms: FGS1; MENTAL RETARDATION, LARGE HEAD, IMPERFORATE ANUS, CONGENITAL HYPOTONIA, AND PARTIAL AGENESIS OF CORPUS CALLOSUM
Parent terms: is a FG syndrome
